# embryonic/larval tracheal stalk cell

Organism: Drosophila melanogaster
Source: FlyBase phenotype annotations (phenotypic class, or the anatomical structure affected)

Y-shaped cell of the larval trachea that bifurcates at the distal end to connect to the two subtypes of tip cells, terminal and fusion. It forms an autocellular tube. The interface between a stalk cell and a terminal cell is simple, whereas the one between a stalk cell and a fusion cell is more complex. The stalk cell extends its seamed tube into the fusion cell, such that the apical membrane of the first surrounds almost the entire fusion cell lumen.

Genes whose perturbation gives this phenotype (6):
- InR (Insulin-like receptor): InR<574> (somatic clone, third instar larval stage) PMID:30735663
- Vha13 (Vacuolar H[+] ATPase 13kD subunit): Vha13<cnj-356> (third instar larval stage) PMID:25977367
- E2f1 (E2F transcription factor 1): E2f1<rM729> (somatic clone, third instar larval stage) PMID:30735663
- Vha26 (Vacuolar H[+]-ATPase 26kD subunit): Vha26<okg-696> (third instar larval stage) PMID:25977367
- bor (belphegor): bor<1520> (somatic clone, third instar larval stage) PMID:30735663
- Zif (Zinc-finger protein): Zif<1L15> (somatic clone, third instar larval stage) PMID:30735663

Identifier: FBbt:00111335
Parent terms: is a larval tracheocyte
